# N-acetylmuramoyl-L-alanine amidase activity

Organism: Macaca mulatta
Source: Gene Ontology annotations
Aspect: molecular function
Evidence codes: IBA biological aspect of ancestor; IEA electronic annotation

Catalysis of the hydrolysis of the link between N-acetylmuramoyl residues and L-amino acid residues in certain bacterial cell-wall glycopeptides.

Genes annotated directly: enables, IBA; IEA (4):
- PGLYRP1 (peptidoglycan recognition protein 1)
- PGLYRP2 (peptidoglycan recognition protein 2)
- PGLYRP3 (peptidoglycan recognition protein 3)
- PGLYRP4 (peptidoglycan recognition protein 4)

Identifier: GO:0008745
Parent terms: is a hydrolase activity, acting on carbon-nitrogen (but not peptide) bonds, in linear amides; is a peptidoglycan muralytic activity
